Organism: Homo sapiens
Source: Rat Genome Database Pathway Ontology annotations
Evidence codes: IDA direct assay; IMP mutant phenotype; ISO sequence orthology; TAS traceable author statement

Genes annotated directly (4):
- LDLR (low density lipoprotein receptor): IMP PMID:12969990
- LMNA (lamin A/C): TAS PMID:15205220
- ALOX15 (arachidonate 15-lipoxygenase): ISO PMID:18206890
- MMP1 (matrix metallopeptidase 1): IDA PMID:15662225

Pathway: atherosclerosis pathway
A pathway leading to the thickening of medium and large arteries. While lipoprotein related pathways are of interest, monogenic conditions such as those linked to mutations in the laminin gene may also provide clues regarding atherosclerosis pathways.
Identifier: PW:0000518
Parent terms: is a arterial occlusive disease pathway
